Organism: Homo sapiens
Source: Enrichr library PFOCR Pathways 2023
Set type: genes read from a pathway figure of a published paper
Resource: https://pfocr.wikipathways.org/

Genes (14):
- BAD (BCL2 associated agonist of cell death)
- DMP1 (dentin matrix acidic phosphoprotein 1)
- PDK1 (pyruvate dehydrogenase kinase 1)
- ETS1 (ETS proto-oncogene 1, transcription factor)
- ELK1 (ETS transcription factor ELK1)
- GRB2 (growth factor receptor bound protein 2)
- SP1 (Sp1 transcription factor)
- ETS2 (ETS proto-oncogene 2, transcription factor)
- MDM2 (MDM2 proto-oncogene)
- FOS (Fos proto-oncogene, AP-1 transcription factor subunit)
- HSF1 (heat shock transcription factor 1)
- JUN (Jun proto-oncogene, AP-1 transcription factor subunit)
- PTEN (phosphatase and tensin homolog)
- MYC (MYC proto-oncogene, bHLH transcription factor)

Gene set: PMC5159240 F1
Study: PMC5159240
